Gene set: GATA2 (part 1 of 2)
Species: Homo sapiens
Database: Harmonizome dataset ChEA Transcription Factor Targets
Description: GATA binding protein 2. This gene encodes a member of the GATA family of zinc-finger transcription factors that are named for the consensus nucleotide sequence they bind in the promoter regions of target genes. The encoded protein plays an essential role in regulating transcription of genes involved in the development and proliferation of hematopoietic and endocrine cell lineages. Alternative splicing results in multiple transcript variants.[provided by RefSeq, Mar 2009] (NCBI Entrez Gene Database, 2624)
Link: http://www.ncbi.nlm.nih.gov/gene/2624
Set type: transcription factor
Association: target gene-transcription factor associations from low-throughput or high-throughput transcription factor functional studies
Measurement: association by data aggregation

Genes (4373):
FAM197Y2, B3GNT7, GRID1, RAPGEF5, MAP3K6, AGAP1, AGPAT4, TMEM88, DAPK1, FBN1, CREM, AP1M1, OTUD5, FABP12, NARF, PSMD3, SMAD6, COX4I2, ABCG5, RNF187, MAGI1, PIM1, ALPK3, UBR3, INTU,
TMEM101, BAGE3, MYCT1, PRNP, MAP3K5, OR4F21, KDM1B, LCOR, CLDN3, CCDC50, PDXK, FAM171A1, PTTG1IP, CROCCP2, ITSN1, YWHAQ, C12orf56, COLEC12, ISOC2, MYO18A, ZBTB7A, CLIC1, GRAP2, PDZK1IP1, PLA2G2E,
FSTL4, STIM2, CCL5, WEE1, FUBP3, MMP2, NTM, TACR3, ANKMY2, OR6B1, LOC100129104, ZNF148, CHD9, RGS2, ELK1, TF, PEX3, TNS4, OR52D1, NTN3, P2RX4, SLC5A3, BACH2, HOMER3, FHL2,
KMT5B, GNB2, HOXB4, KCNN4, SNORD93, PHF5A, MAP3K21, ASB3, MIR486-1, OBSCN, STRBP, LDLRAD3, LGALS1, HNRNPK, XCL2, ESRRB, NCAPG, PTMS, RBFA, TAL2, TRPC4, TAF1, SHLD2P3, WBP1L, ALDH16A1,
SLC12A3, SPTB, NIF3L1, TUT1, EDN1, AK8, ZNF207, ZNF697, LRRC2, TIMP3, PPA2, SLC6A9, SSH2, CNNM3, DUSP29, SLC7A8, LOC100132781, SENP2, SERPINE1, H1-5, OSBPL2, USF1, TSPAN13, SDK2, ABHD5,
NDC80, PHLDA1, PRIMPOL, CD48, ERCC1, TMEM233, CFAP161, DIPK1A, CDKN2D, SLC41A2, SLC22A8, ASIC3, CDC5L, ROBO4, FOXA1, MTFP1, CEBPE, WNT3, TGM6, PKNOX1, IDH2, SRSF3, ZNF354B, CD58, ATP1A1,
NTN1, EDEM1, HMGXB4, MRPS11, GJC2, C5orf24, LY86, UQCRC2, NLRC5, FZD7, ORAI1, CASS4, GRIP2, HJV, PROKR1, TRMT44, LOC286238, MTF2, DPP6, BSG, MIR153-1, FMO9P, ZNF684, DCLRE1B, ELOVL6,
DIO3, ISG20L2, PALM2AKAP2, NNMT, CACNA1I, MORN3, FUT8, THEMIS2, TSPAN33, BAGE2, CDKN3, LAMA4, ARHGAP12, MT2A, RBM15, AVPR2, PHC2, FBLN1, ATP8A2, XPA, CD59, SLC48A1, DGKZ, CAGE1, TMOD1,
SLC22A3, MCM3, ITGA2B, GPR174, LGI2, MRPS18A, FGR, SNRPD1, GPR6, CANX, ARHGAP6, LOC645967, THAP12, RARG, SH3GL1, RNF149, SLC35B4, RNF6, PCNX2, SEC14L3, AP5Z1, PALMD, SLC22A23, SLC32A1, CCNL1,
EML6, ING1, SHKBP1, RSPH9, TINAGL1, CSF2RB, RGS18, RESF1, SMURF1, ERCC6, PRDM1, METTL22, INHA, ANKRD46, WBP2, STX7, MUC20, KDM3B, SAMD14, OTOP3, DARS2, GNL2, IL32, LINC00588, EFNA3,
CAMK4, STX1B, BAK1, CUEDC1, LGALS3, NDUFAF2, RFC5, UNC13D, CELF3, CSGALNACT1, PSMG1, SUSD6, WDFY2, ZFP3, CNTN5, VWA5A, HNRNPH3, MAS1L, TRMT11, SLIRP, SNAR-E, PAQR9, ZNF285, AHI1, TECPR1,
ARIH2OS, ISYNA1, SPECC1, ODF4, MIR199B, LOC90246, ALG14, PDIK1L, GLUL, RFESD, SMYD3, MIR143, LMX1B, ZC3H8, TTC13, C1QTNF6, ZC3HAV1, C17orf58, BCYRN1, IER3, DHRS3, FER1L6, ZCCHC14, TMEM105, GLYCAM1,
TNRC6B, SNW1, EXOC6B, LOC643014, MCFD2, LOC100129233, CDH23, TCEA2, ZHX3, LHX2, OR2V2, ZNF839, TSLIG1, RAB27A, VWA7, TXN2, TSPAN17, ITGA8, TRAF4, DAPP1, DCTN2, VAV2, F8A3, STRC, SAMD9,
SMIM3, MTHFD1L, CD164L2, NDUFV2, H2BP2, LAMB3, CLINT1, CAMKMT, MARCHF7, MAGEA4, EXD3, FKBP8, SPRR2A, SMAP2, IFITM2, FADS6, TBCEL, PIKFYVE, USP21, PRAG1, ACE2, RPS6KA2, SLC44A1, LOC285593, MOB3A,
LEFTY1, MYBL2, PIEZO1, PLEK2, IGFBP3, GAS2, PSMD7, SLC37A3, MAD2L1BP, GALNT2, CX3CR1, MCF2L, RNASE7, ADRB2, TMEM64, THADA, U2AF2, FLJ36000, OTUB1, STK25, GRB2, PPFIBP2, ECE1, GDF10, DCUN1D2,
DYM, CDK15, CDH22, MSLNL, DEF6, DOCK5, MAPK14, NINJ1, SLC38A8, MLLT1, CFAP45, TMBIM1, ZCCHC7, IFNLR1, CLEC4G, AGFG1, ZNF180, TAMM41, LINC02693, ANKRD13A, SIPA1L1, AQP7P1, SLC39A10, FLCN, SEC14L1,
PDGFRL, RCAN3, RETSAT, ANKRD9, CDKN1B, TOMM20, TTC39A, SPATA9, PPIL1, SNED1, MAP2K3, CACUL1, H1-4, PAQR8, TNFRSF14, METTL8, NYAP1, CCL28, MEGF6, TMEM120A, BRCA1, AMMECR1L, FAM149A, ZNF48, KRAS,
PLAC8, FLJ20712, C3orf18, DCTN6, ZNF652, PTPN7, SULT2A1, GGTA1P, CDAN1, FBXL2, F2R, CCND3, MYD88, COL27A1, ICAM5, SIGLEC12, FBXO25, DNAH9, MRTFA, CRTC1, SPATS2, CACNA2D4, THRAP3, DDX41, SENP5,
BPESC1, SLC9A8, PVT1, POLM, TGFB1, OR4F16, PRORSD1P, STX11, MED8, UVRAG, PTPRN2, BBC3, GMPR, PTPRS, COMMD7, PTPRH, FSIP1, BAGE, SLIT3, FKBP1AP1, TUSC3, RNASE8, FNTB, CIMIP6, RHBDF1,
CALM2, DTX4, DLG1, H2BC6, PLA1A, ISCA2, KBTBD12, TMEM270, RYBP, ATP13A2, IL3, HEPHL1, PRLHR, NFATC1, CCT5, TMEM120B, CCNG2, RPL31P43, PLS1, IFIT1B, STEAP3, KLF10, TANC1, FOXO3, EPHA10,
KPTN, ADGRE5, MACC1, PCIF1, CYREN, CRB2, ARL9, CD52, PRXL2A, KIF3B, DHRS7B, PLK4, KRT8, ZSCAN10, TSPAN10, KYAT1, TXNIP, MME, CTR9, H4C3, MED20, NR1H4, CPED1, ADD1, TPCN1,
LDLRAD1, UBAC1, CREB3, RDH8, AKR1E2, RRP8, TOMM20L, SLC9A1, IYD, NALF1, GPR137B, ARL15, ADGRA2, SECTM1, SYF2, IGSF8, SLC52A3, DTYMK, NTF3, GDF6, DNMT3A, MGAT4A, TNFAIP8, HAGH, CTSB,
SIRAL2, OR13A1, PPP1R17, PDRG1, ITPK1, TMEM80, NAA38, GRM6, ATG9B, UBR5, HPGD, INPP5F, CHPT1, LRP6, KIF2C, ZFP64, IGSF9B, POPDC2, STK11, MYLK4, SORBS1, RBP2, NUMB, B3GNT8, PIEZO2,
SLC8A2, SLC30A6, SASH3, DGKQ, LRP2, INPP5D, IFI44, JAK1, CRTC3, MRPS27, EPPK1, GRIK1-AS2, NQO1, CXXC5, STRN3, RABEP2, NOD1, ZNF710, DNAAF9, KCTD10, UROD, CLIC4, MAML2, EFHB, ERG28,
VARS1, IRAK3, CIMIP4, MYRFL, FASTKD2, RFX3, INO80C, PRUNE2, MAMDC2, MCF2L2, RPL14, TDH, BMP2K, SLA2, DCHS1, BBS12, ZNF609, GASK1A, CISH, ERI3, PLCB4, EDARADD, IGFBP4, MAPKAPK2, PPA1,
IL20, RGL2, C1D, ERGIC1, SDE2, RASAL2, ZNF595, DYNLL1, TAB1, FAXDC2, RTN4RL2, ZNF492, DAB1, LY6G5C, EXOSC2, TXNDC8, HOXC12, GNA11, GTF2IRD2, RNFT1, TBC1D22B, STOML1, TGFBR1, TLL1, RNF130,
TUBA8, GPR26, IFI6, DPP9, ATP6V0E1, SVEP1, GCG, LMF1, PTGR1, EPB41L2, ADM2, POLL, SPATA16, SRD5A3, PBX1, CREBBP, YARS1, MRPS31, COPS4, WNT6, DYSF, MBOAT4, OPRL1, CDKAL1, PPP1R2,
ARMC9, CEP89, TFF3, PPM1H, ORAI2, ARL6IP5, TNNI3, ASAH2, IPPK, PPM1G, ALDH7A1, ATF3, MIR802, BBOX1, TFAP2B, LRRC4C, C2, VILL, SNAP23, LHX6, PARD3B, KNDC1, C5orf15, DEFB115, MATN1,
ANXA11, JADE1, CDKN2AIP, CFLAR, PCDH12, RSPO4, MRAP2, HJURP, STXBP3, TSC22D1, SCYL2, KCTD13, SLC45A3, C21orf58, MGST2, NABP1, OR52A1, PIP5K1A, AMZ1, IL20RB, SCAND1, ID4, OSBPL9, CEP70, GUCY2C,
RNF17, TPM4, RPH3AL, CDC50B, CTIF, C3orf38, CABCOCO1, IMP4, PCBD1, WIPF1, SEC14L2, RAB4A, PLXDC2, TBX18, ACAD10, KDM5B, NOL4L, TENM4, ADORA2B, TMEM72, DYNLT5, KCNMA1, LINC00161, MKKS, GPATCH2,
CLDN12, MYL12A, AFAP1L1, CIZ1, CAPN1, HTR2B, RMDN3, CSF2RA, FBL, CCDC158, G6PC2, CP, OR1J1, SLC7A11, DMBX1, PPFIA4, PNPLA1, COL18A1, CAPN2, CUX1, CLASP1, NCOA4, ANGEL2, HEXA, RHPN1,
PPP6R3, LOC728975, TFAP2D, RAB11B, INSM2, LTV1, KIAA0513, ELMOD2, CLK3, NUB1, PLXNA2, TVP23B, ERC1, GRM4, ZNF219, SNUPN, PCDHGC4, TRAPPC5, MYO18B, METTL25B, RBM45, CRLF2, TRIP6, TMEM198, GALNT14,
RIPOR2, FKBPL, TMEM219, CD93, BICDL1, CAP2, CEPT1, POC1B, ARFGEF2, SPPL2B, MFN1, LYL1, TAF4, ADAMTS6, IFIT2, RHCG, MOB1B, CEP57L1, CCDC74A, REC114, RFLNA, STXBP5, KCNIP2, CAMSAP2, CCDC9B,
SNX19, KRT7, TXNDC5, GPI, LCMT1, SUPT4H1, ANTKMT, BANP, KRT18, KCNQ1, IL6, PDE7B, SLC20A1, FBRSL1, GPR25, UACA, MAN2B1, FCGR2A, NEMF, GRK1, PRR5, PPP2R2A, HSPA1B, SP4, STON2,
PDK1, AGPS, ANK1, FGF7, ENTPD5, SARS2, RBM12, GP1BA, CACNA1H, IZUMO1R, DTX2, METTL24, EMP1, CD99, HOMEZ, COL1A1, AAK1, YAE1, LPO, MIAT, HES5, CAV2, TRIM56, GPR137, PPP1R12A,
MAN1A1, NBL1, HIP1, SERPINH1, GPA33, USP6NL, HTR4, DNAJC16, TEN1, ANKRD49, CCND2, ZNF787, PTGDR, POU6F1, NSMAF, NSUN6, S1PR3, CD84, TMEM247, ACTA1, FUT2, GOLGB1, TLL2, PLSCR2, AFF1,
COMMD9, NCOA7, ADAM11, EZH1, UBXN11, SLC4A8, PALD1, MSL2, ADIPOR1, GPR35, MDFIC, IDH1, AVEN, CMPK2, GFI1B, ZBTB48, CLCNKB, ETNK1, NAV2, HEPH, PIK3CA, P4HA2, FOXD4, SLC35E4, VIT,
CREB3L1, FZD1, VSTM2L, CMKLR1, KCNJ12, PEX19, SOX8, SFT2D1, GALC, HPS5, CSPG4, ENO3, URGCP, MED29, FRG2C, CSRP1, SMC3, PRELID3B, EEIG2, TSPYL4, TMEM132E, PHLDB3, FAR2, TRAPPC9, PDCD1,
LOC102723903, PLAU, IFNGR2, TRAF3IP2, TMEM14B, ADAMTSL4, RNF2, RAD51C, ARFGEF1, NPTX1, SLC22A4, PTGER2, SLC16A10, TNFRSF1B, SLC12A1, RPL23, MEF2D, ETFB, SLC22A13, SLC22A2, CSF2, ZNF540, KIF26B, SCUBE1, FRMD4A,
DAD1, ASB17, ZER1, ATOSB, WDR93, DUSP2, HNRNPL, LPCAT1, ING2, HPCAL4, RAB6B, FSCN1, FAM131A, IFNA5, SORD, UBA5, ATP6V0E2, DCBLD1, DBI, SAP30L, ACOX3, XPR1, DPF1, INKA2, LAPTM5,
RGS9, DEUP1, SLC26A5, RHBDD1, ADM, PI16, EN1, SPRED1, OR5AU1, LOC654342, LARGE2, ERMAP, HMBS, FSTL1, SDCCAG8, CAPG, CDH1, MNAT1, CHMP6, ACSM5, TYW1B, DNAJC6, DRC4, SLC25A37, OPN3,
LACRT, APOE, LOC642852, MUC13, CNN2, ANO4, ABCG4, TRPA1, LGI4, HTR3E, TLK1, DUSP4, TOR1AIP2, BTG1, TMEM9, LSM14B, SCD, CD9, TMEM201, CMAS, ZBTB4, CNOT10, TTC23L, ZC3H7B, TMEM158,
GLYCTK, TRAM1, STRIP2, TMCC2, SULT2B1, NCF2, ADPGK, SP3, KCTD20, NRIP3, MARK3, TNFAIP3, GART, GCNT2, GID4, MIRLET7I, PPP2R5A, CHCHD2, PRMT3, PISD, SDHAP2, AQP7, ZBTB3, PARN, ADORA3,
LRRFIP2, ALOX5AP, MMEL1, OPTC, OTOS, ZNF79, PTPRK, TRPC2, CITED4, RRP15, UBE2Q2, ALLC, IL15RA, ELK4, MPHOSPH6, SS18L2, ALAS2, AASS, LINC00052, VTI1A, GSDMC, DNTT, CD63, HMG20B, FBP1,
ZFP36L1, VPS37B, EGR2, REST, BOD1, SEC22C, TFRC, ADAP1, GNPTAB, NHSL3, BHLHE40, EPHB2, FAM117A, SCN10A, IQCB1, GLIPR2, PLCB3, GGCT, GGPS1, COX5B, CLN8, HIRA, FCHSD2, CEP250, MCPH1,
FBXL13, RABGAP1L, TMC5, SBF2, KIF13A, DAB2, EPS15, MIR1915HG, RSBN1L, NOP58, AQP8, RASSF10, STXBP6, CLEC6A, CTPS1, RAB11FIP4, LRP8, DGKD, CPNE7, RIMS3, LPIN2, OAS3, SLC2A3, RGS1, IPO8,
LYVE1, MID1IP1, CACNA1C, BRAP, RASA3, TENT5C, TSN, PP2D1, GADD45G, RTKN, MTMR12, PPP1R15B, SNORA50C, TBCA, NFATC2, PEDS1, KCND3, GSR, TRIM15, SERINC5, ANKRD55, RABEPK, CROCC, NUDT16L2P, ZDHHC24,
MAP3K4, MST152, AMPD3, RORA, ATP6V0A2, KIAA1549, KDM4C, AKAP4, COL23A1, ANP32B, COX7C, DGAT1, OXNAD1, KU-MEL-3, PHF12, CHEK2, RMND5B, NT5DC4, SORBS3, LINC02913, NFIA, CLUL1, SMG7, COA1, GDAP1,
ZNF433, RNF19B, MED15, ICAM2, SACK1F, ROR2, MAT1A, MSMP, MBIP, LMBR1L, HERC1, TOR1B, ARHGAP39, PLAC1, CD14, F2RL3, ART4, KDM7A, ARHGEF3, ZRSR2P1, CRYBA4, NFKB1, ZNF366, ACTN4, ADCY7,
BCL3, HYDIN, RASSF6, HMGN1, MIR203A, MTRFR, QTMAN, TUBG2, UBA3, HBQ1, NAGLU, GFI1, AKAP8L, MAB21L4, PSMA1, HOXC8, LRP12, STK39, PRPF38B, PDGFRB, USP10, ATP8B2, NMRK1, PPP6R1, OR51B4,
P2RY14, ERO1B, CABLES2, TOMM22, LINGO1, MIR200C, SNRNP25, PKIG, MTCL2, ZAP70, HACE1, TM4SF1, CNPY3, DOK5, EMID1, HBE1, PRTG, SPATA31H1, OR7E91P, SPOP, RNF224, ALX4, DNHD1, ATG14, AIMP2,
LMNA, DIP2C, SYPL1, DUSP6, FBXO42, CCL7, PGAM1, PCSK7, C15orf40, TM6SF1, IFT122, ZNF679, ABHD2, FBXW8, MRO, C19orf38, LCNL1, HMGCS1, MTHFS, PDCL, ADCK1, STAM, CPB1, MTRF1L, CMAHP,
EMCN, ARID3A, GRP, ACSL6, CAPN13, FGD6, AP2A2, CCDC162P, POLR3GL, C14orf93, EIF5B, ETS2, AKNAD1, TUBB4A, BTG2, TLR4, LOC100128288, HDGFL3, MACROD1, MIMS1, HMGN2, LEPR, CLBA1, ANGPT4, CCSAP,
THEM5, NEK2, CHRNA2, PDCD1LG2, UPP1, BDH1, CD19, HIBCH, LIMD1, RASSF8, PLD1, MAP1LC3B2, MCC, DNAJB8, EHBP1L1, TPD52L1, TSPAN18, ZCCHC4, CAPZA2, DDX39A, CHST10, SLC41A3, CEP170, NPPA, MFAP4,
LTBP1, MYO1E, CHD1, ARHGAP15, FBXO10, HIF3A, ABCB10, LNPK, PKD2, HOXB1, ITM2C, SLC35D4, ZC2HC1A, AMN1, RAB17, DENND4A, CLXN, TUBB6, ACTR2, MPPE1, LAMB1, SLC11A1, MAP3K14, GADD45A, GNG7,
TEX2, ICAM4, HTR1F, SCARB1, PPP1R21, PIGC, ATF7, BEX4, CSF1, DEDD2, SUGP2, CYTH2, UBTD1, GRIN3A, ZMAT4, C1QA, S1PR1, KLF17, KCNJ9, ZNF628, ANO10, SSH1, ADAMTS5, PRSS54, STMN1,
FIS1, GPN3, FAM107B, MAP1A, CLDN15, PLB1, SLC17A2, TMEM52B, SLC45A4, ADNP2, PFN3, CPEB4, ST3GAL1, RILP, MNDA, SNX8, ARSA, CACNA1S, LIMS1, PPP1R14C, FAM234B, FADS3, WIPI2, ZNF717, C8orf76,
NPPB, YJU2, XTBD1, HNRNPA1L2, HLA-DQA1, PHLDB1, MLLT10, IFNA14, LOC650226, TSPAN7, CPNE5, COTL1, ARL13B, ARHGAP23, ID2, TNNI2, PDZD8, TTC1, TBXAS1, VAMP5, FAM81A, COX19, ZNF23, BASP1, SLC25A52,
PDYN, RAD51B, GTF2IRD2B, CD8A, ASIC2, EXOG, ADRA2A, CCR3, ITGB3, ZFAND3, EFEMP1, LATS1, TBCB, NUPR1, TFPI, MAN2A1, SCARA5, ORMDL3, CEP85L, ST3GAL4, KIAA2013, MROH2A, C12orf57, UBC, SLC6A12,
TREML4, ANGPT1, SOCS3, ACSS1, PHF21B, SIRT2, S100Z, CLK1, HEG1, ZC3H3, AP2A1, SEMA3F, MRPL46, ARV1, PCSK6, PKP1, UNC5B, DHX35, HLTF, TNPO2, MYH3, SRSF4, ID3, ZFR, CRYAA,
NOX5, VRK1, DNAJC9, SETMAR, MRPL37, NOX3, SPCS3, MROH1, DSC3, LDLRAD4, ACHE, SAMD4A, SESN2, PLXNA1, TRPC3, CFAP70, MIR223, MRGPRE, FRMD8, LRRD1, MYL4, PSMD13, GRK7, APOD, PRSS8,
BPGM, USP25, NAF1, FARS2, RHEBL1, C1orf52, ENTREP3, MAP3K8, FLT3LG, C4orf36, KCNJ15, PADI1, SERTAD2, TRIM11, UBE2E1, SMIM12, LCA5, SSPOP, HEMGN, DAP, BID, LOC728323, SSBP3, STIL, PPP1R16B,
FIGNL1, EGFL8, FPGS, PIP5K1B, AKIRIN2, GPNMB, SERPING1, COL19A1, LSMEM1, KIF1B, SLC44A2, EHD2, TMEM106A, RAD50, ATAD5, THBS1, CPLX2, CD244, PHRF1, IQGAP2, ADGRG3, GRHPR, ELP6, YWHAZ, RNF182,
TMEM259, SH2B1, DEFB132, FRG1BP, PLA2G2C, DCAF17, NRCAM, ADAT1, AP2S1, SGF29, PIK3IP1, PTH2R, RNGTT, CHLSN, TCF4, SLFN14, CA9, CSF3, DYNC2LI1, MERTK, LRRC49, UBA7, POLG, MYG1, KLF4,
DHRS13, BEST1, B4GALT1, TP53TG3B, UBE2V1, RHEX, MAPK4, MUC3A, RAB12, EPN1, ZNF331, LRRC10, PODXL, HSD11B1, ADAR, TACC1, CAT, KCNJ2, HMGA2, SPI1, ELOVL3, CACNA2D2, ZDHHC14, EEFSEC, CNOT1,
C5AR2, CORO1C, RASAL1, FAM187B, TSGA10, GPX7, TK2, S100A11, MFN2, ACAT1, USP22, TXNDC2, GPR65, KCNC1, NEK6, METTL27, PAQR7, EGFL7, NFAM1, PLAT, HSPB8, R3HDM4, C10orf71, SLC7A5, TADA3,
KDM2A, RNF222, HDGF, PPP1R35, DSPP, TLCD4, RHOG, RGS3, CS, PON1, UBN1, VPS52, GPR39, IL9R, HAVCR2, TSHZ2, GSC2, RNF10, ANKLE2, TCF15, SDC4, CDIN1, PNMA2, ZBTB42, DSTN,
GATAD2A, HBD, CCR9, VWA5B1, ARMC5, LRRC25, RUNDC3A, PSMD14, ANKRD30BL, USP54, MEAK7, LPCAT2, LOC148709, CLDN7, TMEM87B, DPEP3, SLC15A2, ACTR1B, KCNG3, CHD3, MPP4, ABTB2, TRANK1, PIGM, ZBTB37,
MSS51, MPG, PIGL, SEC16B, THOC2, ACKR5, FNDC8, HSPH1, HTR5A, MRPL1, TWF2, FBXL9P, CACNG6, FZD9, ADD2, SLC36A1, BRINP1, APEX2, PSEN2, PSPC1, IVNS1ABP, GNS, TMEM14C, LYSET, OR6N2,
BSDC1, P2RX7, TWSG1, WSCD2, DHX32, ARHGEF12, CENPN, SOX4, FSAF1, MYT1L, CHSY1, EBP, MKRN1, CHPF2, FLJ16124, C6orf141, APOB, MSL3, MNMIP1, PEAR1, SIGLEC6, LUC7L2, SRM, PPP1R15A, EHD1,
PRXL2B, KCNH2, DENND11, BCO1, VAMP8, ARHGEF16, TBC1D29P, OLFM2, PLCB2, WDR75, FGF5, RSPH6A, KCNK1, BST2, STK3, IKBKE, RPS9, PID1, KIAA1614, OVOL2, DLG4, EYA2, MIF4GD, OR9Q1, CIBAR2,
GEMIN8, CTTNBP2, PYCR2, HPSE2, CD2AP, TNRC18, NLK, CLEC17A, PGLS, ADGRF3, ARL5A, SNX14, FBXW2, CLGN, TMEM94, ACOT4, MRPL28, LDHAL6A, BLVRA, CNST, DIMT1, FAM184A, PRPSAP2, ISLR2, ARHGEF33,
STING1, NHLH2, INF2, ZDHHC20, LOC284412, MAPKAPK3, SGSM1, ARPP21, TXNDC15, PRELID2, CACNA1A, NPDC1, MTTP, CDHR3, LAPTM4A, ZNF322, THEM4, LGALS7, GSTT1, RAB3IL1, IL12RB2, SATB2, ARHGEF15, SLC26A8, TRIO,
ZNF707, LHFPL2, TSEN2, C2orf76, ATP4A, TMEM135, EPHA1, LOC283914, PLCG2, SCD5, ASS1, NUP210L, DOCK10, PLEKHA4, AHRR, USP14, RUNX1, DOHH, CHRDL2, HDAC11, F11R, PAFAH2, DEGS1, F3, KHDRBS1,
SMAD5, VAPB, NPRL3, ATP1A3, GRB10, AFAP1, ZNF252P, TMEM248, BRD2, HS6ST3, PTGFRN, OTOG, PTGR2, MAPK13, DKKL1, JAK2, SLC36A2, CLEC1A, GPRC5A, LACTB, ZFP36L2, NFASC, SPNS2, ADGRV1, ARHGAP27,
TMEM41B, DBNL, IMMP2L, VPS13D, CPSF1, VMAC, LDB1, RTL8C, MINDY3, CAB39, PLEKHM3, LOC100049716, TFDP2, LRFN2, OR8G2P, ARF3, NRF1, SIAH2, DAPK3, CEP162, EPCAM, CRYM, TP53INP2, CCL1, DCAKD,
ZNF708, HHIP, SEMA3D, DR1, MIER3, LOC728602, SGK1, GPATCH8, VMP1, INTS9, LOC100130531, CPNE2, FPR3, LETM1, HCFC2, MON1B, DIRAS1, RAI14, LOC644277, VWA8, PNMT, SLC17A4, BATF, SKA1, SLC23A2,
NSUN3, ZBTB16, VPS9D1, PSMD2, TRIM6-TRIM34, CDC42EP2, STIP1, DDX59, USP48, GUCA1B, RTBDN, HMBOX1, PHTF2, LPAR5, TBC1D14, PLEKHG6, MEIS1, DPP4, ITGB7, SLC25A51, GATAD2B, TMC6, ACBD3, NBEAL2, RIOK1,
ACAP3, PPIC, CHERP, ACYP2, GMEB1, CDYL, GABPB1, FOS, FZD3, RERE, ACVRL1, OXTR, CRY2, SNCB, CALD1, HMCN1, ITPRIP, NPL, POLR3B, CTTN, KCNH4, CYP2E1, DEF8, CYLD, KCNMB1,
ABCA6, C1orf116, ARHGEF10L, SLC25A45, SNORA77, CDH5, GALNT18, FAM124B, SNHG10, SEPTIN9, URM1, NDUFS2, SLC2A1, TANK, USP40, RAMP3, ASPRV1, PTTG3P, PRCP, PDE2A, WIPF2, NUAK1, SNX11, EMILIN2, SLC30A10,
GALNT10, LCT, GSDMD, PDE4D, NSD2, RASGRP4, TCIM, SCAF4, MELK, GPR135, FAM193B, LYZL2, B3GALNT2, CHRNA4, THNSL2, METTL6, WFDC12, GOLT1A, STK31, TNR, UBE3B, PHF20L1, UMODL1, LOC441242, TNIP1,
B9D2, MYO1C, USP12, TNRC6C, MYH9, TBC1D5, CFAP251, IL16, GPR183, TMEM14EP, TOM1L1, C2CD2, BOK, INTS4P2, CTDP1, ACP7, C1orf21, CCDC32, LBH, DUSP22, TAFA2, FRG1, NT5DC3, SLAMF1, VIL1,
ARHGEF7, ZNF398, CYP3A5, ADIG, SH2D3C, SDC3, CDCP1, MICAL2, CRIP1, SAGE1, CPT1B, MYO16, RAB38, TGM2, MIR874, CDRT4, E2F3, PHLDA3, GOLGA3, METTL13, NOL8, DCAF16, GLYAT, ZNF202, MAGEA8,
APBB2, TPO, AHNAK, MEF2C, LINC00518, PRIM1, ATP1B1, MYO1D, HNRNPF, SCML4, RACGAP1, SGIP1, IGF2R, VWF, CFAP206, FOXN3, C8orf58, RNF170, FAM149B1, MID1, ABCC5, DDIT4, FCRL5, MTO1, PTPRB,
HMGB2, PARP16, XKR7, MMP10, MED12, TMCC3, UPP2, TTLL10, KBTBD7, JAML, ABCC4, UBE2H, MYNN, TESC, RBM27, ABCB11, BRMS1L, HIVEP1, CCDC172, RAB33B, WNT3A, KLF6, MIR135B, MGP, FICD,
RAMP1, CEACAM16, KNCN, ARHGAP28, KLRC3, ZFPM2, TRIQK, EPM2AIP1, LCORL, RNASE3, INKA1, CDC26, CPNE9, ARHGAP26, BCAS1, RHOH, TBC1D1, LFNG, MIGA2, TRPM6, BCL7B, PXN, GBP2, KEL, LOC100272217,
MIR491, H4C4, EXTL2, TREML2, CARS2, ARL4D, SH3PXD2A, PTPRJ, TRRAP, LRRC42, FAIM2, NKAIN1, CYP26B1, GPN2, VPS13C, PPP1R16A, ZFYVE19, TDRP, GLRX2, CDNF, ADCY10, NWD1, DCP1A, ANKRD36, RABEP1,
ARPC2, KREMEN1, SLC13A3, ELF1, DGLUCY, TBL2, GRAMD4, CD248, SMAD3, HECTD4, FAM178B, POLR1A, DNAAF10, ZSCAN32, CDC123, HLA-E, CFAP46, SNX22, HPD, ULK3, VSX1, ASIC4, SP5, ITGAM, NIPSNAP1
